GO term: chitin metabolic process
Species: Homo sapiens
Database: Gene Ontology annotations
Description: The chemical reactions and pathways involving chitin, a linear polysaccharide consisting of beta-(1->4)-linked N-acetyl-D-glucosamine residues.
Identifier: GO:0006030
Synonyms: beta-1,4-linked N-acetylglucosamine metabolic process; beta-1,4-linked N-acetylglucosamine metabolism; chitin metabolism
Parent terms: is a aminoglycan metabolic process; is a amino sugar metabolic process
Child terms with annotated genes: chitin catabolic process (6)
Aspect: biological process
Evidence codes: NAS non-traceable author statement

Genes annotated directly (1):
- CHIA (chitinase acidic): involved in, NAS PMID:10548734

Further genes annotated to more specific terms (5):
- OVGP1 (oviductal glycoprotein 1)
- CHI3L1 (chitinase 3 like 1)
- CHIT1 (chitinase 1)
- CTBS (chitobiase)
- CHI3L2 (chitinase 3 like 2)
